# PHL1 binding targets

Organism: Arabidopsis thaliana
Source: Plant Cistrome DAP-seq (O'Malley et al. 2016)
Assay: DAP-seq on native, methylated leaf genomic DNA
Peaks: 4704
Target rule: peak summit from 1,000 bp upstream to 200 bp downstream of the gene start

Genes with a peak near their start (1564):
A/N-InvB, AAE15, AAP8, ABCA4, ABCC1, ABCC14, ABCC3, ABCC4, ABCC5, ACBP3, ACD1-LIKE, ACHT3, ACLA-3, ACR4, ACS10, ADF3, ADH1, ADS1, AGL101, AGL105, AGL42, AGO6, AGT2, AHA10, AIG2L,
ALA2, ALDH11A3, ALIS1, ALN, AMT1;5, APC2, APG10, APL1, APS2, APT5, ARF17, ARF4, ARF6, ARFA1F, ARFB1A, ARO2, ARO3, ARP8, ARR4, ASN3, ASPGB1, AT1G01073, AT1G01910, AT1G02550, AT1G02630,
AT1G03020, AT1G03022, AT1G03250, AT1G04090, AT1G04300, AT1G04420, AT1G06830, AT1G07690, AT1G07760, AT1G07940, AT1G08005, AT1G08040, AT1G08165, AT1G08180, AT1G08310, AT1G08580, AT1G09280, AT1G09520, AT1G09640, AT1G10000, AT1G10588, AT1G11480, AT1G11710, AT1G12290, AT1G12300,
AT1G12938, AT1G13750, AT1G13810, AT1G14710, AT1G14930, AT1G15030, AT1G15045, AT1G15120, AT1G15150, AT1G15450, AT1G16020, AT1G16445, AT1G16680, AT1G16760, AT1G17147, AT1G17150, AT1G17540, AT1G17545, AT1G17790, AT1G17860, AT1G18410, AT1G18420, AT1G18550, AT1G19000, AT1G19200,
AT1G19260, AT1G19373, AT1G19376, AT1G19460, AT1G19660, AT1G20540, AT1G20735, AT1G20790, AT1G20800, AT1G20823, AT1G22100, AT1G22230, AT1G22403, AT1G22600, AT1G22630, AT1G22850, AT1G22860, AT1G23110, AT1G23120, AT1G23140, AT1G23410, AT1G23670, AT1G24267, AT1G24320, AT1G25550,
AT1G26200, AT1G26400, AT1G26580, AT1G26640, AT1G26650, AT1G26762, AT1G26771, AT1G26773, AT1G27090, AT1G27860, AT1G28060, AT1G28135, AT1G28500, AT1G28640, AT1G29530, AT1G29540, AT1G30016, AT1G30290, AT1G30300, AT1G30470, AT1G30550, AT1G30880, AT1G31490, AT1G31670, AT1G32360,
AT1G32780, AT1G33055, AT1G33110, AT1G33415, AT1G33780, AT1G33830, AT1G33850, AT1G33900, AT1G33910, AT1G34041, AT1G34060, AT1G34070, AT1G34200, AT1G34480, AT1G34640, AT1G35780, AT1G36095, AT1G37113, AT1G43630, AT1G45160, AT1G45545, AT1G48570, AT1G49470, AT1G49700, AT1G50100,
AT1G50110, AT1G51610, AT1G52460, AT1G52470, AT1G53163, AT1G53210, AT1G53410, AT1G53610, AT1G53620, AT1G54020, AT1G54320, AT1G54575, AT1G54650, AT1G54880, AT1G55160, AT1G55700, AT1G55928, AT1G56380, AT1G56680, AT1G57570, AT1G57670, AT1G57700, AT1G57720, AT1G58007, AT1G58025,
AT1G58235, AT1G58280, AT1G59725, AT1G60320, AT1G60370, AT1G60783, AT1G61410, AT1G61415, AT1G62210, AT1G62301, AT1G62421, AT1G64295, AT1G64470, AT1G64590, AT1G64820, AT1G65230, AT1G65342, AT1G65483, AT1G65484, AT1G65720, AT1G66060, AT1G66110, AT1G66210, AT1G66553, AT1G66900,
AT1G67238, AT1G67600, AT1G67910, AT1G67920, AT1G68030, AT1G68040, AT1G68670, AT1G68680, AT1G69080, AT1G69340, AT1G69510, AT1G70030, AT1G70430, AT1G70640, AT1G70900, AT1G70944, AT1G71000, AT1G71360, AT1G71520, AT1G71695, AT1G71850, AT1G72510, AT1G72550, AT1G72600, AT1G72620,
AT1G72890, AT1G73325, AT1G73380, AT1G73580, AT1G74205, AT1G74250, AT1G74330, AT1G74453, AT1G74456, AT1G74510, AT1G74929, AT1G74940, AT1G75200, AT1G75210, AT1G75360, AT1G76280, AT1G76350, AT1G76640, AT1G77560, AT1G77855, AT1G78140, AT1G78150, AT1G78830, AT1G79060, AT1G79190,
AT1G80280, AT1G80930, AT1G80940, AT2G01023, AT2G01060, AT2G01160, AT2G01275, AT2G01600, AT2G02590, AT2G03010, AT2G03430, AT2G03505, AT2G04305, AT2G05540, AT2G05760, AT2G05812, AT2G06095, AT2G07362, AT2G07687, AT2G09795, AT2G11852, AT2G11891, AT2G14810, AT2G14860, AT2G14878,
AT2G15560, AT2G16050, AT2G16595, AT2G17140, AT2G17190, AT2G17660, AT2G18193, AT2G18240, AT2G18370, AT2G18590, AT2G18670, AT2G19050, AT2G19080, AT2G19572, AT2G20210, AT2G20590, AT2G20670, AT2G21550, AT2G21930, AT2G22030, AT2G22088, AT2G22100, AT2G22400, AT2G22460, AT2G22620,
AT2G22960, AT2G23060, AT2G23142, AT2G23171, AT2G23790, AT2G23950, AT2G24250, AT2G24370, AT2G24380, AT2G24390, AT2G24580, AT2G24600, AT2G24830, AT2G24834, AT2G25130, AT2G25370, AT2G25770, AT2G26490, AT2G27980, AT2G28080, AT2G28140, AT2G28620, AT2G28780, AT2G28920, AT2G29150,
AT2G29810, AT2G29820, AT2G29880, AT2G30530, AT2G30540, AT2G30990, AT2G31271, AT2G31700, AT2G31945, AT2G32050, AT2G32350, AT2G32470, AT2G32750, AT2G33000, AT2G33090, AT2G33170, AT2G33250, AT2G33260, AT2G33420, AT2G33550, AT2G33710, AT2G34123, AT2G34280, AT2G34400, AT2G34580,
AT2G34585, AT2G34810, AT2G35070, AT2G35310, AT2G36632, AT2G36690, AT2G36780, AT2G36970, AT2G37050, AT2G37400, AT2G37730, AT2G37840, AT2G37880, AT2G37890, AT2G38330, AT2G38365, AT2G38646, AT2G38740, AT2G38820, AT2G38920, AT2G39490, AT2G39500, AT2G39640, AT2G39920, AT2G40230,
AT2G40270, AT2G40390, AT2G40460, AT2G40500, AT2G41120, AT2G41130, AT2G41233, AT2G41710, AT2G41945, AT2G42140, AT2G42388, AT2G42390, AT2G42690, AT2G42700, AT2G42885, AT2G43110, AT2G43140, AT2G43180, AT2G43371, AT2G43780, AT2G43930, AT2G44000, AT2G44130, AT2G44260, AT2G44340,
AT2G45126, AT2G45500, AT2G45910, AT2G46140, AT2G46490, AT2G46550, AT2G46787, AT2G46940, AT3G01570, AT3G01572, AT3G01960, AT3G02250, AT3G02510, AT3G02620, AT3G02650, AT3G02880, AT3G03070, AT3G03170, AT3G03320, AT3G03370, AT3G03456, AT3G03570, AT3G03790, AT3G04210, AT3G04640,
AT3G04650, AT3G04760, AT3G05425, AT3G05430, AT3G05500, AT3G05540, AT3G05936, AT3G06019, AT3G06200, AT3G06620, AT3G07250, AT3G07260, AT3G07350, AT3G07710, AT3G07720, AT3G08520, AT3G08650, AT3G09570, AT3G10195, AT3G10200, AT3G10210, AT3G10415, AT3G10815, AT3G10820, AT3G11230,
AT3G12180, AT3G12502, AT3G12730, AT3G13223, AT3G13224, AT3G13600, AT3G13680, AT3G13820, AT3G13845, AT3G13980, AT3G14172, AT3G14205, AT3G14280, AT3G14390, AT3G14780, AT3G15070, AT3G15080, AT3G15630, AT3G15690, AT3G16432, AT3G16780, AT3G17120, AT3G17155, AT3G17340, AT3G17410,
AT3G18215, AT3G18720, AT3G19970, AT3G20978, AT3G20980, AT3G21000, AT3G21360, AT3G21380, AT3G21620, AT3G21790, AT3G22040, AT3G22142, AT3G22580, AT3G22968, AT3G22970, AT3G22980, AT3G23170, AT3G23245, AT3G23390, AT3G24000, AT3G24420, AT3G24850, AT3G25030, AT3G25233, AT3G25240,
AT3G25400, AT3G25720, AT3G25790, AT3G26450, AT3G26612, AT3G26730, AT3G27150, AT3G27860, AT3G28155, AT3G28243, AT3G28250, AT3G28430, AT3G28440, AT3G28715, AT3G28870, AT3G29152, AT3G29375, AT3G30160, AT3G30730, AT3G43110, AT3G43580, AT3G43910, AT3G43990, AT3G44006, AT3G44510,
AT3G44820, AT3G45180, AT3G45210, AT3G45245, AT3G46950, AT3G47070, AT3G47341, AT3G48710, AT3G48980, AT3G49307, AT3G49540, AT3G49550, AT3G49610, AT3G49725, AT3G49744, AT3G49790, AT3G49796, AT3G49820, AT3G49900, AT3G50020, AT3G50210, AT3G50320, AT3G50373, AT3G51120, AT3G51930,
AT3G52302, AT3G52530, AT3G52535, AT3G52870, AT3G52920, AT3G53010, AT3G53065, AT3G53470, AT3G53560, AT3G53580, AT3G53840, AT3G54802, AT3G55550, AT3G55700, AT3G56130, AT3G56590, AT3G56760, AT3G57157, AT3G58060, AT3G58220, AT3G58230, AT3G58290, AT3G58900, AT3G59300, AT3G59910,
AT3G59950, AT3G60260, AT3G60490, AT3G60750, AT3G60910, AT3G61340, AT3G61410, AT3G61763, AT3G61770, AT3G62010, AT3G62422, AT3G62640, AT3G62650, AT3G62930, AT4G00270, AT4G00305, AT4G00390, AT4G00500, AT4G00520, AT4G00590, AT4G00880, AT4G00990, AT4G01328, AT4G02055, AT4G02180,
AT4G02200, AT4G02840, AT4G03250, AT4G03450, AT4G05310, AT4G05590, AT4G08874, AT4G08875, AT4G08878, AT4G09190, AT4G11990, AT4G12090, AT4G12680, AT4G12917, AT4G13030, AT4G13580, AT4G13970, AT4G14170, AT4G14260, AT4G14270, AT4G14280, AT4G14368, AT4G14385, AT4G14390, AT4G14490,
AT4G14500, AT4G15053, AT4G15680, AT4G15740, AT4G15810, AT4G15820, AT4G16400, AT4G16475, AT4G16630, AT4G16695, AT4G17483, AT4G17612, AT4G17720, AT4G17790, AT4G18180, AT4G18320, AT4G18395, AT4G18440, AT4G18500, AT4G18520, AT4G18740, AT4G18950, AT4G19110, AT4G19112, AT4G19160,
AT4G19390, AT4G19500, AT4G20880, AT4G21366, AT4G21630, AT4G23000, AT4G23390, AT4G23530, AT4G23620, AT4G23740, AT4G24170, AT4G24231, AT4G25040, AT4G25150, AT4G25160, AT4G25620, AT4G25870, AT4G26540, AT4G26820, AT4G27250, AT4G27640, AT4G27850, AT4G28030, AT4G28260, AT4G29100,
AT4G29360, AT4G29370, AT4G29780, AT4G29950, AT4G29970, AT4G30040, AT4G30240, AT4G30370, AT4G30490, AT4G31240, AT4G31248, AT4G31680, AT4G32265, AT4G32270, AT4G32700, AT4G33080, AT4G33490, AT4G33550, AT4G33700, AT4G33770, AT4G33900, AT4G33945, AT4G34170, AT4G34310, AT4G34360,
AT4G34630, AT4G34950, AT4G35080, AT4G35690, AT4G35710, AT4G35750, AT4G36580, AT4G36640, AT4G36850, AT4G37100, AT4G37220, AT4G37250, AT4G37480, AT4G37608, AT4G38340, AT4G38980, AT4G39050, AT4G39630, AT4G39810, AT4G39986, AT5G01130, AT5G01320, AT5G01732, AT5G02180, AT5G02890,
AT5G02960, AT5G02970, AT5G03030, AT5G03110, AT5G03545, AT5G03995, AT5G05330, AT5G05520, AT5G05750, AT5G06030, AT5G06440, AT5G06670, AT5G06890, AT5G08250, AT5G08300, AT5G08391, AT5G08415, AT5G08450, AT5G08570, AT5G09443, AT5G09445, AT5G09450, AT5G09570, AT5G09630, AT5G09890,
AT5G09910, AT5G10460, AT5G10690, AT5G10710, AT5G10740, AT5G10745, AT5G11080, AT5G11416, AT5G11480, AT5G11490, AT5G11600, AT5G11880, AT5G11970, AT5G12100, AT5G12970, AT5G13090, AT5G13240, AT5G13610, AT5G13720, AT5G13770, AT5G14330, AT5G14850, AT5G14880, AT5G15175, AT5G15180,
AT5G15420, AT5G15430, AT5G15948, AT5G15950, AT5G16230, AT5G16450, AT5G16590, AT5G16610, AT5G17340, AT5G17360, AT5G17795, AT5G18630, AT5G18750, AT5G18910, AT5G18920, AT5G19095, AT5G19120, AT5G19230, AT5G19420, AT5G19430, AT5G19640, AT5G19840, AT5G20447, AT5G20670, AT5G20790,
AT5G20885, AT5G22210, AT5G22600, AT5G22610, AT5G23370, AT5G23640, AT5G23650, AT5G24350, AT5G24460, AT5G25300, AT5G25640, AT5G25750, AT5G25930, AT5G26290, AT5G26617, AT5G26800, AT5G26990, AT5G28000, AT5G28300, AT5G28500, AT5G32450, AT5G35110, AT5G35430, AT5G35698, AT5G36190,
AT5G37410, AT5G37420, AT5G37430, AT5G37667, AT5G37670, AT5G37790, AT5G37890, AT5G37960, AT5G38180, AT5G38396, AT5G38580, AT5G39030, AT5G39240, AT5G40270, AT5G41614, AT5G42053, AT5G42610, AT5G42840, AT5G43211, AT5G43520, AT5G43950, AT5G44470, AT5G44690, AT5G44973, AT5G45640,
AT5G46040, AT5G46680, AT5G46770, AT5G46871, AT5G47210, AT5G47380, AT5G47430, AT5G47435, AT5G47490, AT5G47740, AT5G47980, AT5G48270, AT5G48550, AT5G48760, AT5G48775, AT5G49320, AT5G49530, AT5G49640, AT5G50270, AT5G50423, AT5G51580, AT5G51730, AT5G51780, AT5G52580, AT5G52690,
AT5G52882, AT5G53045, AT5G53048, AT5G53310, AT5G54340, AT5G54700, AT5G54890, AT5G55570, AT5G55580, AT5G55800, AT5G56570, AT5G56670, AT5G56730, AT5G56790, AT5G57610, AT5G58880, AT5G58950, AT5G60590, AT5G60680, AT5G60700, AT5G60963, AT5G60964, AT5G61100, AT5G61310, AT5G61390,
AT5G61400, AT5G61510, AT5G61620, AT5G61970, AT5G62240, AT5G62510, AT5G62560, AT5G62730, AT5G62900, AT5G62970, AT5G63120, AT5G63130, AT5G63680, AT5G63690, AT5G64160, AT5G64572, AT5G64670, AT5G64710, AT5G64735, AT5G64880, AT5G65480, AT5G66560, AT5G66817, AT5G67150, ATCHX7,
ATCS, ATG3, ATG8B, ATJ6, ATK4, ATL8, ATM1, ATMRK1, ATPMEPCRC, ATSK12, ATSPO11-1, ATSPS4F, ATSYTF, AVP1, B ALPHA, BAM1, BBX12, BCAT-2, BCAT7, BETA-OHASE 2, BETA-TIP, BFT, BG5, BGLU19, BIP2,
BLH4, BMY3, BPM2, BT5, BTI1, BXL2, BZIP28, BZIP34, bZIP5, BZIP53, BZO2H1, c-NAD-MDH1, CAD1, CAT3, CAT6, CBL1, CCT1, CDC48B, CDKB2;2, CDT1B, CEN2, CHL, CHR17, CIPK12, CIPK15,
CIPK19, CIPK20, CIPK9, CJD1, CKL6, CKX2, CML30, CNGC18, COBL11, COP1, CPK21, CPK26, CPK27, CRF1, CRF3, CRF8, CRTISO, CXE13, CXIP4, CYCP3;2, CYCP4;2, CYCT1;4, CYP51G1, CYP704A2, CYP707A2,
CYP709B1, CYP71B25, CYP71B4, CYP72A9, CYP735A2, CYP79C1, CYP79F2, CYP86B1, CYP91A2, D6PKL2, DEG7, DGAT2, DGD1, DGD2, DGK3, DGK5, DHS, DL1B, DNF, DPL1, DREB2B, DUR3, DUT1, EB1C, ECA4,
ECS1, ECT1, EDA30, EDA9, EEL, EGL3, EGY2, EIF4B1, EIF4B2, ELC, ELO1, EMB1873, EMB2107, EMB2799, EMB2804, EMB3131, EML1, ENODL22, ENT7, ERD5, ERF1, ERF15, EXPA2, EXPA8, FAAH,
FAC19, FAD6, FAP2, FAS1, FBA2, FBA5, FBA8, FC2, FH, FHL, FKF1, FLA18, FLA20, FLD, FMN/FHY, FMO, FMO GS-OX5, FRD3, FRO2, FRS7, FSD3, FTSH12, FUM1, FUS9, G3Pp3,
G6PD2, GAD5, GAMMA-VPE, GAPC1, GAPC2, GAT1_2.1, GATA10, GATA14, GATA20, GATL3, GBF3, GC4, GDH2, GDH3, GDPD2, GDPD3, GDPD5, GDPD6, GDU2, GDU6, GER1, GG1, GGH2, GGT1, GH3.3,
GH9A3, GH9B12, GID1A, GLIP6, GLN1;4, GLP9, GLU2, GolS10, GolS3, GPT2, GRF6, GSR 1, GSTF10, GSTF3, GSTL1, GUN5, HAG1, HAK5, HB-7, HB22, HB40, HBP5, HCHIB, HD2B, HDG1,
HDR, HEMA1, HEMC, HHP4, HIR2, HMA2, HOL2, HS1, HSFA1E, HTA7, HTA8, HVA22F, IDH2, ILL1, IMD1, IMPA-2, IMS2, iPGAM1, IPS1, IWS1, J8, JAG, JAX1, JMJD5, KAI2,
KCO6, KCS11, KCS12, KUP3, LACS9, LAS, LATE, LBD10, LBD14, LCAT3, LCR37, LCR55, LCR62, LCR68, LDOX, LEA18, LecRK-I.9, LFR, LGT8, LHCA1, LHCA4, LHCB4.1, LIF2, LIS, LOH1,
LOS1, LOS2, LOX4, LPPepsilon2, LST8-2, LTI78, LUL2, LZF1, MAP18, MAP1C, MAP65-9, MAPKKK14, MAPKKK19, MBD10, MCC1, MEE13, MEE23, MEE39, MEE51, MENG, MES16, MET1, MGD1, MGD2, MGDC,
MGT2, MGT9, MIOX5, MIR156e, MIR162a, MIR164a, MIR169f, MIR169g, MIR169m, MIR169n, MIR173, MIR2111a, MIR399a, MIR399b, MIR399c, MIR399d, MIR399e, MIR399f, MIR472, MIR778, MIR827, MIR867, ML5, MLO3, MLP34,
MOS11, MS2, MSL2, MSS3, MTM2, MYB118, MYB119, MYB12, MYB31, MYR2, NAC004, NAC023, NAGS2, NAKR2, NAP57, NAS3, NDA2, NET2C, NET3C, NF-YA5, NF-YA7, NF-YB12, NFU1, NGA3, NHX4,
NIP1;2, NIT1, NOP10, NP2, NPC4, NRAMP2, NRAMP5, NRT1.8, NRT2.4, NRT2.6, NSP3, NTT1, NUDT8, NUDX23, NUP1, OPS, OPT1, OPT2, ORP1A, OTP81, OTP82, OXP1, PAB6, PAE2, PAF1,
PAH1, PAH2, PAP10, PAP11, PAP12, PAP14, PAP17, PAP19, PAP23, PAP24, PAP25, PAP28, PAP5, PAP6, PATL2, PBP1, PC-MYB1, PCN, PDAT, PEPC1, PEX11C, PFA-DSP4, PFD1, PFK5, PFK7,
PGDH, PGIP2, PGK, PGM2, PGR5-LIKE A, PGSIP3, PHF1, PHO2, PHP, PHT1;1, PHT1;2, PHT1;3, PHT1;4, PHT1;5, PHT1;6, PHT1;7, PHT1;9, PHT4;3, PIN1AT, PIP1;5, PIRL6, PLA2-BETA, PLAT1, PLAT3, PLC2,
PLDALPHA2, PLDALPHA3, PLDP2, PLL5, PME1, PME3, PMEI5, PNP-A, PP2A-2, PP2C5, PP2C74, PPa2, PPa3, PPa4, PPC2, PPC3, PPCK1, PPCK2, PRA1.B4, PRK, PRL, PRPL11, PRR9, PRXCB, PRXQ,
PS2, PTAC6, PTR6, PUB23, PUB39, PUB4, PUM8, PUP14, PUP4, PUP5, PWP2, QUA3, RAB11c, RAB28, RABG3c, RALFL2, RAN3, RAP2.2, RBCS3B, RBL10, RDH2, RGL1, RHD1, RHD4, RHF2A,
RHM3, RIC10, RIN4, RIPK, RLF, RLK, RLK4, RLP16, RLP3, RLP50, RNS1, RNS2, ROC5, ROT3, RPL3P, RPS6, RR22, RSL2, RSW10, RTFL12, RTFL8, RTM1, RTM3, S6K2, SAG12,
SAL2, SAR1, SAT32, SAUL1, SBE2.1, SBH1, SC35, SCL14, SCL33, SCL8, SCPL19, scpl35, SCPL43, SCPL49, SCRL23, SCRL3, SCRL4, SDG40, SDN2, SEC8, SEP4, SHA1, SHT, SIGE, SIR,
SIRANBP, SIS3, SIZ1, SKIP4, SKS1, SLD1, SMT1, SNC4, SNRK2.10, SNRK2.3, SOB5, SOT17, SP1L4, SPD1, SPP, SPS1F, SPS2, SPS2F, SPX1, SPX2, SPX3, SPX4, SQD1, SQD2, SQS1,
SR1, SRC2, SRF3, SRG3, STP12, SUC2, SUFE2, SUS6, SUV2, SUVH1, SYNC1, SYP23, SYP41, SYP42, TAF7, TBL18, TBL35, TBL42, TBP1, TDP1, TDT, TET2, TGA1, TGA3, THA2,
THO1, TIM23-1, TIM23-2, TOC33, TPI, TPP, TPR15, TPS12, TPX2, TRFL1, TRIP-1, TRM23, TRM24, TRM34, TROL, TRP1, TTL, TTN1, TUB9, U2AF35B, UBQ1, UBQ7, UCNL, UGT72E2, UGT76D1,
UGT84A2, UGT84A3, UK/UPRT1, UKL2, UMAMIT10, UMAMIT11, UMAMIT26, UMAMIT33, UMAMIT38, UNG, UREG, UTR6, UXS5, VAB1, VAMP723, VLN2, VPS26B, VPS28-1, VSP2, VTC4, VTI13, WIH1, WRKY31, WRKY53, WRKY54,
XBAT35, XERICO, XID, XTH14, XTH28, XYL4, YSL2, YSL7, YUC2, ZAT7, ZIM, ZIP5, ZKT, ZW18

Family: G2like
Product: Homeodomain-like superfamily protein
GEO sample: GSM1925316
